Anxiety disorder
Homo sapiens, Enrichr library PheWeb 2019

Set type: genes mapped to variants associated with a trait
Resource: http://pheweb.sph.umich.edu/

Genes (25):
- AGPAT4 (1-acylglycerol-3-phosphate O-acyltransferase 4)
- ANXA1 (annexin A1)
- BAIAP2 (BAR/IMD domain containing adaptor protein 2)
- CAMTA1 (calmodulin binding transcription activator 1)
- CFAP20 (cilia and flagella associated protein 20)
- CLCN4 (Cl-/H+ antiporter 4)
- CMKLR1 (chemerin chemokine-like receptor 1)
- CREG1 (cellular repressor of E1A stimulated genes 1)
- DISP3 (dispatched RND transporter family member 3)
- DUSP10 (dual specificity phosphatase 10)
- EIF2AK4 (eukaryotic translation initiation factor 2 alpha kinase 4)
- FAM178B (family with sequence similarity 178 member B)
- HSD17B3 (hydroxysteroid 17-beta dehydrogenase 3)
- KCNJ16 (potassium inwardly rectifying channel subfamily J member 16)
- MAP2K6 (mitogen-activated protein kinase kinase 6)
- NRG1 (neuregulin 1)
- PARD3B (par-3 family cell polarity regulator beta)
- PATJ (PATJ crumbs cell polarity complex component)
- SCGB1D1 (secretoglobin family 1D member 1)
- SIM1 (SIM bHLH transcription factor 1)
- TAB2 (TGF-beta activated kinase 1 (MAP3K7) binding protein 2)
- TMEM72 (transmembrane protein 72)
- TTYH1 (tweety family member 1)
- VIP (vasoactive intestinal peptide)
- WDR20 (WD repeat domain 20)
